# sphingomyelin biosynthetic process (GO:0006686)

Organism: Caenorhabditis elegans
Source: WormEnrichr library GO Biological Process GeneRIF Predicted zscore
Set type: genes predicted for the term from their co-expression with genes already linked to it

Genes (200):
aagr-2, acl-8, acly-1, acly-2, aco-2, acs-13, acs-19, adpr-1, agef-1, app-1, asah-1, asah-2, asm-2, asp-3, asp-5, bath-40, bgal-2, bris-1, C01F1.6, C10G11.6, C13B4.1, C17H12.2, cand-1, cbd-1, cdap-2,
cept-2, cest-13, cest-31, cgh-1, chc-1, cht-3, clh-6, cmtr-1, cnt-1, cogc-1, cpr-6, ctps-1, cul-3, cyld-1, cyp-14A2, cyp-34A9, dab-1, dagl-2, dgk-4, dhhc-8, disl-2, dock-11, dpf-5, egl-4, epg-3,
erfa-3, F25G6.9, F41H10.3, F42G2.5, F43C11.7, F44E7.4, F45F2.10, F54E12.2, F56C9.10, farl-11, fat-2, fat-6, fnip-2, fshr-1, gba-4, gdh-1, gla-3, gld-1, gld-4, gldi-2, gon-2, gpdh-3, gsy-1, hpo-11, hpo-27,
hrde-1, hum-1, ikke-1, ilcr-2, ima-2, imph-1, inpp-4B, ints-1, ipla-1, K12H4.7, kdin-1, lin-41, M01F1.4, M106.2, M106.3, marc-6, mars-1, mma-1, mogs-1, mrp-4, mrp-7, mtm-10, nhl-2, npp-12, npp-14,
npp-9, nte-1, obr-1, ogdh-1, pad-1, par-3, par-4, pgm-1, phka-1, phkg-1, pifk-1A, pigk-1, pipp-4P, pitr-1, pod-1, pod-2, pph-5, ppk-3, ppm-1.A, ppw-1, psme-4, ptc-1, ptpn-22, puf-8, pygl-1,
R10E8.6, R10H10.7, rabx-5, rbc-2, rde-12, reps-1, rev-3, rle-1, rme-1, rme-8, rml-1, rpn-1, rskn-1, scav-2, scpr-1, skih-2, slfl-5, slmp-1, smf-3, snf-6, snx-3, spl-3, sqv-5, sqv-6, suco-1,
T04A8.7, T05H10.1, T21H3.1, T23B12.6, T28F3.8, tat-5, tbc-14, tcc-1, tkt-1, top-3B, tre-2, trpp-8, tsn-1, ttc-7, txt-4, uba-1, ubxn-3, ufd-3, usp-4, usp28, vacl-14, vha-7, vit-1, vit-2, vit-3,
vit-4, vit-5, vit-6, vps-11, vps-13A, vps-13D, vps-35, vps-54, wago-1, wrn-1, xpd-1, Y37E3.17, Y39A1A.22, Y40H7A.10, Y41D4B.4, Y53F4B.18, Y54E2A.4, Y54G11A.1, Y56A3A.16, Y59A8B.21, Y65A5A.2, Y71F9B.6, ZK688.5, zyg-11, zyg-9
